# phospholipase C-activating serotonin receptor signaling pathway

Organism: Xenopus tropicalis
Source: Gene Ontology annotations
Aspect: biological process
Evidence codes: IBA biological aspect of ancestor

A phospholipase C-activating receptor G protein-coupled receptor signaling pathway initiated by serotonin binding to its receptor on the surface of a target cell, and ending with the regulation of a downstream cellular process, e.g. transcription.

Genes annotated directly: involved in, IBA (4):
- htr2a (5-hydroxytryptamine (serotonin) receptor 2A, G protein-coupled)
- htr2b (5-hydroxytryptamine (serotonin) receptor 2B, G protein-coupled)
- htr2c (5-hydroxytryptamine (serotonin) receptor 2C, G protein-coupled)
- zng1a (Zn regulated GTPase metalloprotein activator 1A)

Identifier: GO:0007208
Parent terms: is a phospholipase C-activating G protein-coupled receptor signaling pathway; is a G protein-coupled serotonin receptor signaling pathway
